Organism: Nakaseomyces glabratus CBS 138
Source: Gene Ontology annotations
Aspect: molecular function
Evidence codes: IEA electronic annotation

Genes annotated directly (1):
- HST1 (HST1): enables, IEA

GO term: histone H4K16 deacetylase activity, NAD-dependent
Catalysis of the reaction: histone H4 N6-acetyl-L-lysine (position 16) + NAD+ + H2O = histone H4 L-lysine (position 16) + 2''-O-acetyl-ADP-D-ribose + nicotinamide. This reaction transfers an acetyl group attached to a lysine residue in H4K16 to NAD, producing nicotinamide.
Identifier: GO:0046970
Synonyms: NAD-dependent histone deacetylase activity (H4-K16 specific); NAD-dependent histone H4-K16 deacetylase activity; NAD-dependent histone H4K16 deacetylase activity
Parent terms: is a histone deacetylase activity, NAD-dependent; is a histone H4K deacetylase activity
